Phenotype: resistance to chemicals: increased (CHEBI:68452)
Species: Candida albicans SC5314
Database: Candida Genome Database phenotype annotations
Parent terms: is a resistance to chemicals: increased

Genes whose perturbation gives this phenotype (1):
- MAC1 (Mac1p): null, homozygous diploid, classical genetics, SC medium, increased tolerance, not resistance, but only when copper is limiting PMID:42321418
